Organism: Candida tropicalis MYA-3404
Source: Gene Ontology annotations
Aspect: biological process
Evidence codes: IEA electronic annotation

Genes annotated directly (2):
- THS1 (threonine--tRNA ligase): acts upstream of or within, IEA
- MST1 (threonine--tRNA ligase): acts upstream of or within, IEA

GO term: threonyl-tRNA aminoacylation
The process of coupling threonine to threonyl-tRNA, catalyzed by threonyl-tRNA synthetase. The threonyl-tRNA synthetase is a class-II synthetase. The activated amino acid is transferred to the 3'-OH group of a threonine-accetping tRNA.
Identifier: GO:0006435
Parent terms: is a tRNA aminoacylation for protein translation
